decreased subcutaneous fat
Homo sapiens, Harmonizome dataset HPO Gene-Disease Associations

Link: http://compbio.charite.de/hpoweb/showterm?id=HP:0001002
Set type: phenotype
Association: gene-phenotype associations by mapping disease genes to disease phenotypes
Measurement: association by data aggregation

Genes (13):
ERCC2, ERCC3, ERCC4, FBN1, FH, GTF2H5, LMNA, PPARG, PPP1R3A, PTF1A, RBM28, SLC2A2, TGFB1
